# Orf virus ORF047 putative myristylated IMV envelope protein

Organism: Homo sapiens
Source: Enrichr library Virus-Host PPI P-HIPSTer 2020
Set type: human proteins that interact, or are predicted to interact, with a virus or viral protein
Resource: http://phipster.org/

Genes (36):
SCN2B, VPREB3, SRC, CD4, HAPLN2, GRB2, JAML, CTLA4, VSTM2B, MXRA8, IGSF3, YWHAH, YWHAB, CD8A, BRCA1, SIRPB1, CD101, HAPLN1, MPZL1, SFN, YWHAZ, TRGV3, CD96, IGSF9, CD244,
YWHAE, GPA33, YWHAQ, TREM2, STAT3, CD7, VCAM1, SIRPB2, CD8B, YWHAG, LILRB1
